microRNA set: GAGGCAG
Species: Mus musculus
Database: miEAA, miRBase Seed family mature

microRNAs (1):
- mmu-miR-709
